Organism: Homo sapiens
Source: DoRothEA, low-confidence levels D and E
Confidence scale: A (highest, curated) to E (lowest, predicted from motifs or co-expression)

Confidence E, positive mode of regulation (171):
ABCA5, ACTR5, AKAP10, ALG10B, ALPK1, ANKRD49, ANKZF1, ARMCX5, ATAD2B, ATR, BBS1, CCNT2, CEP135, CEPT1, CFAP96, CHTOP, CLK2, CNPY2, CNTRL, COX19, CSPP1, CXorf38, DCAF17, DCLRE1C, DCP2,
DDX55, DMTF1, EDRF1, EED, ELK4, ELP2, EXOC1, EXOSC3, FBXO22, FBXO48, FNTA, FSAF1, GATC, GTPBP10, HAUS3, HERC4, HPS4, ICE2, IKZF5, JRKL, KDM4C, KIAA0586, KIAA0753, KIF27, KIN,
KLHL42, LGALS8, LRIG2, MBTD1, MCM9, MED23, MED28, MITD1, MLH3, MMS19, MRRF, NIPAL2, NOL8, NSUN6, NUP43, NVL, OFD1, PABIR2, PABPC1L, PAPOLG, PGBD4, PHF6, POLG2, PPHLN1, PPP1R3E,
PPWD1, PRP4K, PRR3, PTCD3, PUS7L, PWWP2A, RBM26, RBM39, RCHY1, SETDB1, SLX4IP, SMARCAD1, SP110, ST7L, TDP1, TEX22, TGDS, TIGD1, TMCO6, TMEM161B, TMEM260, TPP2, TRIM59, TRMT10B, TRMT13,
TRPM7, TSLIG2, TTC17, TTC39C, TTF2, TUBE1, TYW5, UHRF2, WDR11, WDR5B, WDR75, ZBED8L, ZC3H8, ZCCHC8, ZDHHC13, ZDHHC6, ZFP62, ZKSCAN1, ZNF12, ZNF121, ZNF140, ZNF182, ZNF234, ZNF253, ZNF260,
ZNF264, ZNF28, ZNF300, ZNF320, ZNF33B, ZNF347, ZNF37A, ZNF397, ZNF419, ZNF430, ZNF433, ZNF473, ZNF480, ZNF485, ZNF506, ZNF510, ZNF550, ZNF558, ZNF587, ZNF600, ZNF611, ZNF638, ZNF654, ZNF665, ZNF677,
ZNF678, ZNF681, ZNF701, ZNF708, ZNF717, ZNF721, ZNF75D, ZNF761, ZNF765, ZNF780A, ZNF785, ZNF793, ZNF808, ZNF816, ZNF83, ZNF84, ZNF841, ZNF845, ZNF91, ZRANB2, ZSCAN12

Transcription factor: ZNF525 (zinc finger protein 525)
